GO term: SREBP signaling pathway
Species: Danio rerio
Database: Gene Ontology annotations
Description: The series of molecular signals from the endoplasmic reticulum to the nucleus generated as a consequence of decreased levels of one or more sterols (and in some yeast, changes in oxygen levels) and which proceeds through activation of a sterol response element binding transcription factor (SREBP) to result in up-regulation of target gene transcription.
Identifier: GO:0032933
Synonyms: endoplasmic reticulum to nucleus sterol response pathway; endoplasmic reticulum-nuclear sterol response pathway; ER to nucleus sterol response pathway; ER-nuclear sterol response pathway; positive regulation of sterol regulatory element binding protein target gene transcription; positive regulation of sterol regulatory element binding protein target gene transcription involved in sterol depletion response
Parent terms: is a ER-nucleus signaling pathway; is a cellular response to sterol depletion
Aspect: biological process
Evidence codes: IBA biological aspect of ancestor; IEA electronic annotation

Genes annotated directly (6):
- arhgef10la (Rho guanine nucleotide exchange factor 10 like a): involved in, IBA
- arhgef10lb (Rho guanine nucleotide exchange factor 10 like b): involved in, IBA
- erlin1 (ER lipid raft associated 1): involved in, IBA; IEA
- erlin2 (ER lipid raft associated 2): involved in, IBA; IEA
- insig1 (insulin induced gene 1): involved in, IBA
- scap (SREBF chaperone): involved in, IEA; IBA
